Organism: Homo sapiens
Source: Enrichr library Rummagene signatures
Set type: gene sets mined from supplementary tables of open-access papers
Resource: https://rummagene.com/

Labelled down (213):
RGMB, F8, RMI2, PSCA, NFASC, IRS2, SLCO2B1, ALPK1, IMMP2L, BMP6, SPATS2L, TOX2, DSEL, TOB1, BHLHE41, AR, NPC1, LYRM9, HSPE1, SEL1L3, SIPA1L2, KIF5C, CYP4F3, SLC27A5, PLSCR1,
SLC48A1, ABI2, AFG1L, NEIL3, NOTCH3, NAMPT, TMEM231, FBXO32, KRT8, ELAPOR1, PLK2, CABYR, SQSTM1, NATD1, TPPP3, AOX1, ARHGAP11A, OSMR, RUNX3, PDZK1IP1, GTF3C3, CAVIN2, PIR, RARB, ALX1,
HSPD1, ABCC2, FAM216A, FHL1, METTL27, SLC6A15, PIGP, CYP4F11, EID3, CLDN11, FZD7, RIMKLA, HHIPL2, GUCY1B1, FUBP1, CCNYL2, MXI1, PNPLA3, EEIG2, NR0B1, CASP8, DUSP5, INSIG1, ANKRD10, DOCK11,
PDK1, RDM1, GBE1, ADGRG1, MPI, GABRE, CTSC, PTGR1, PTGER2, OLFM1, ALDH3B1, SOX7, ZMYND8, MAOA, HK2, DIPK1A, RASL11A, DSTYK, PTPRJ, CLDND2, PTCH1, VEGFC, PGD, ALDOC, ABCA1,
RAD52, TFPI, CHD2, SRGN, GREB1, SH3GL3, CCNYL1, ANKRD29, CNKSR3, CD55, CRLF2, HPSE, LAMA3, SIX1, VWA5A, CKAP2, ITGB3, TNFSF13B, SLFN5, LXN, CASP1, NDRG1, JAK2, FAM24A, LAYN,
MEGF6, NIBAN1, SPAG4, EBF1, SHISA9, PTGES, EMP1, F2RL2, TXNRD1, DMXL1, RUMY4, CEP20, ADRB2, LRP8, ITGA4, ALDH6A1, ARHGEF26, CD68, ST6GALNAC3, TBC1D8, PTGFR, PDE5A, TMEM158, S100A3, RND3,
AKR1C3, PHF3, SELENOM, FAM162A, KYNU, LIFR, KITLG, AKR1C2, TSPAN7, CYP4F2, FAM24B, AKR1C1, THRB, TMOD1, ALDH3A1, GCLC, LIMCH1, NEK6, ACOT13, THNSL1, NRCAM, AKR1C4, MTHFD2L, NQO2, ID2,
GPRC5A, ABCG2, C1R, RUMY2, PRR16, RUMY1, LIN7B, CCNYL3, ABHD14B, S100A4, NFE2L2, PCYOX1L, CDK5RAP2, PPP1R3C, BCL6, ABTB3, GPAT3, DAW1, SLC12A8, PRKCH, AADAC, TMEM45A, NID2, CYP4F12, SLC2A12,
MILR1, CCL26, EFHD2, GIT2, SH3BGR, ANXA10, RUMY3, TENT5A, PREX1, HMOX1, HMGA1, STXBP6, PSMG4

Gene list: PMC5642521-oncotarget-08-69847-s006.xls-Sheet 1-List Of Down Regulated Genes In Both KEAP1 Overexpression And NRF2 KD A549 Cells FC 1 5
Study: PMC5642521
